# Rela

Organism: Rattus norvegicus
Source: miEAA, TransmiR Transcription factors precursor

microRNAs (5):
- rno-mir-1
- rno-mir-16
- rno-mir-21
- rno-mir-29a
- rno-mir-31a
